Organism: Mus musculus
Source: Gene Ontology annotations
Aspect: biological process
Evidence codes: IBA biological aspect of ancestor; IDA direct assay; IEA electronic annotation; IGI genetic interaction; IMP mutant phenotype; ISO sequence orthology; ISS sequence or structural similarity

Genes annotated directly (14):
- Best2 (bestrophin 2): involved in, IMP (occurs in goblet cell; part of colon) PMID:20407206
- Ca4 (carbonic anhydrase 4): involved in, IEA; ISO
- Cftr (CF transmembrane conductance regulator): involved in, ISS; IBA; ISO; IEA
- Ptger3 (prostaglandin E receptor 3 (subtype EP3)): acts upstream of or within, IMP (occurs in duodenum) PMID:10535876
- Slc26a5 (solute carrier family 26, member 5): involved in, ISS; ISO; IEA
- Slc26a6 (solute carrier family 26, member 6): acts upstream of or within, IDA PMID:11842009; IMP (occurs in pancreatic ductal cell; occurs in pancreas) PMID:19033647 | involved in, IDA PMID:12119287; IMP PMID:20150244; IMP PMID:22895259; IDA PMID:12217875; 1 more
- Slc26a7 (solute carrier family 26, member 7): involved in, IMP PMID:12736153; IDA PMID:15591059
- Slc26a9 (solute carrier family 26, member 9): acts upstream of or within, IDA PMID:15800055
- Slc39a8 (solute carrier family 39 (metal ion transporter), member 8): involved in, IDA PMID:16638970; IDA PMID:18037372
- Slc4a1 (solute carrier family 4 (anion exchanger), member 1): acts upstream of or within, IDA PMID:23878365 | involved in, ISS; IBA; IEA; ISO
- Slc4a11: involved in, IEA; ISO
- Slc4a3 (solute carrier family 4 (anion exchanger), member 3): involved in, IBA; IEA; ISO
- Slc4a4 (solute carrier family 4 (anion exchanger), member 4): acts upstream of or within, IGI with Ahcyl1 (occurs in pancreatic ductal cell; occurs in pancreas) PMID:19033647; ISS PMID:9651366 | involved in, IBA; ISO
- Slc4a8 (solute carrier family 4 (anion exchanger), member 8): involved in, IBA; IEA; ISO

Genes annotated directly: involved in, IEA (10):
- Slc26a3 (solute carrier family 26, member 3)
- Slc39a4 (solute carrier family 39 (zinc transporter), member 4)
- Slc39a6 (solute carrier family 39 (metal ion transporter), member 6)
- Best1 (bestrophin 1)
- Slc39a14 (solute carrier family 39 (zinc transporter), member 14)
- Slc26a10 (solute carrier family 26, member 10)
- Slc39a10 (solute carrier family 39 (zinc transporter), member 10)
- Slc39a12 (solute carrier family 39 (zinc transporter), member 12)
- Slc39a5 (solute carrier family 39 (metal ion transporter), member 5)
- Slc26a1 (solute carrier family 26 (sulfate transporter), member 1)

Genes annotated directly: involved in, IBA (5):
- Slc4a10
- Slc4a2 (solute carrier family 4 (anion exchanger), member 2)
- Slc4a5
- Slc4a7
- Slc4a9

GO term: bicarbonate transport
The directed movement of bicarbonate into, out of or within a cell, or between cells, by means of some agent such as a transporter or pore.
Identifier: GO:0015701
Synonyms: hydrogencarbonate transport
Parent terms: is a transport
